PMC9470854-DataSheet1.docx-0-IKBKB IKBKB
Homo sapiens, Enrichr library Rummagene kinases

Study: PMC9470854
Set type: gene sets mined from supplementary tables of open-access papers
Resource: https://rummagene.com/

Genes (37):
IKBKG, ITK, JAK2, JAK3, KRAS, LYN, MAP2K1, MAPK1, MAPK3, NCF1, NCF1B, NCF1C, NFKB1, NFKBIA, NFKBIB, NRAS, PAK1, PARD3, PF4, PF4V1, PIK3CA, PIK3CB, PIK3CD, PIK3CG, PIK3R1,
PIK3R2, PIK3R3, PIK3R5, PLCB1, PLCB2, PLCB3, PLCB4, PPBP, PREX1, PRKACA, PRKACB, PRKCB
